microRNA set: GO0060840 artery development
Species: Mus musculus
Database: miEAA, miRWalk GO mature

microRNAs (8):
mmu-miR-455-3p, mmu-miR-451a, mmu-miR-370-3p, mmu-miR-223-3p, mmu-miR-26a-5p, mmu-miR-17-5p, mmu-miR-425-5p, mmu-miR-503-5p
